Gene list: PMC6292939-41598 2018 36168 MOESM8 ESM.xlsx-MECP2-Non-metastasis MECP2
Species: Homo sapiens
Database: Enrichr library Rummagene transcription factors
Study: PMC6292939
Set type: gene sets mined from supplementary tables of open-access papers
Resource: https://rummagene.com/

Genes (28):
- ARHGEF7 (Rho guanine nucleotide exchange factor 7)
- TSPAN18 (tetraspanin 18)
- SLC35H1 (solute carrier family 35 member H1)
- GTF2F2 (general transcription factor IIF subunit 2)
- BMERB1 (bMERB domain containing 1)
- RTKN (rhotekin)
- HDAC5 (histone deacetylase 5)
- GTF2IRD1 (GTF2I repeat domain containing 1)
- SERINC3 (serine incorporator 3)
- CDC16 (cell division cycle 16)
- SRCIN1 (SRC kinase signaling inhibitor 1)
- RPIA (ribose 5-phosphate isomerase A)
- TNNC2 (troponin C2, fast skeletal type)
- PCIF1 (phosphorylated CTD interacting factor 1)
- ZDHHC9 (zDHHC palmitoyltransferase 9)
- FARP1 (FERM, ARH/RhoGEF and pleckstrin domain protein 1)
- TMTC4 (transmembrane O-mannosyltransferase targeting cadherins 4)
- ZNF251 (zinc finger protein 251)
- LMO7 (LIM domain 7)
- LTBP3 (latent transforming growth factor beta binding protein 3)
- EPB41L1 (erythrocyte membrane protein band 4.1 like 1)
- TUFT1 (tuftelin 1)
- SUPT20H (SPT20 homolog, SAGA complex component)
- GPALPP1 (GPALPP motifs containing 1)
- DNASE1 (deoxyribonuclease 1)
- USPL1 (ubiquitin specific peptidase like 1)
- TCEA2 (transcription elongation factor A2)
- SHISA4 (shisa family member 4)
